Organism: Homo sapiens
Source: Probes & Drugs

Targets (6):
- CA1 (carbonic anhydrase 1): biochemical pActivity 6.16
- CA12 (carbonic anhydrase 12): biochemical pActivity 9.49
- CA14 (carbonic anhydrase 14): biochemical pActivity 6.08
- CA2 (carbonic anhydrase 2): biochemical pActivity 7.22
- CA7 (carbonic anhydrase 7): biochemical pActivity 8.77
- CA9 (carbonic anhydrase 9): biochemical pActivity 6.71

Compound: PD179381
